# Otx2 (orthodenticle homeobox 2) (part 1 of 4)

Organism: Mus musculus
Source: TFLink, small- and large-scale evidence

Targets (13501):
1110004F10Rik 1600014C23Rik 1700001K19Rik 1700003F12Rik 1700009N14Rik 1700010B08Rik 1700010I14Rik 1700019A02Rik 1700025C18Rik 1700028J19Rik 1700056E22Rik 1700064H15Rik 1700069L16Rik 1700102P08Rik 1700109H08Rik 1700129C05Rik 1810010H24Rik 1810024B03Rik 1810049J17Rik 1810062G17Rik 2010109A12Rik 2010315B03Rik 2200002J24Rik 2210016L21Rik 2210418O10Rik
2310022A10Rik 2310033P09Rik 2310057M21Rik 2410002F23Rik 2410137M14Rik 2610008E11Rik 2610021A01Rik 2610318N02Rik 2700049A03Rik 2810021J22Rik 2810408A11Rik 2900092C05Rik 3110001I22Rik 3110070M22Rik 3300002I08Rik 4833439L19Rik 4921504E06Rik 4921513I03Rik 4921524L21Rik 4930404H24Rik 4930408O17Rik 4930447C04Rik 4930503L19Rik 4930507D05Rik 4930518I15Rik
4930519G04Rik 4930519P11Rik 4930524J08Rik 4930535I16Rik 4930544G11Rik 4930550C14Rik 4930555F03Rik 4930556J24Rik 4930558K02Rik 4930583I09Rik 4933406P04Rik 4933407L21Rik 4933408J17Rik 4933411G06Rik 4933415A04Rik 4933424G06Rik 4933427D14Rik 4933428G20Rik 4933430I17Rik 5730522E02Rik 5730596B20Rik 5930422O12Rik 6030452D12Rik 6330409D20Rik 6430548M08Rik
6430550D23Rik 6820408C15Rik 9130008F23Rik 9130213A22Rik 9230112D13Rik 9330161L09Rik 9430015G10Rik 9530002B09Rik 9530068E07Rik 9930022D16Rik A130051J06Rik A1bg A230072I06Rik A2m A330017A19Rik A430033K04Rik A4galt A4gnt A530084C06Rik A630001G21Rik A630010A05Rik A630073D07Rik A730049H05Rik A730061H03Rik A730071L15Rik
A830005F24Rik A830031A19Rik A930002H24Rik A930003A15Rik A930004D18Rik A930009A15Rik A930033H14Rik AA474408 AA986860 Aaas Aacs Aadacl2 Aadacl2fm1 Aadacl4 Aadacl4fm5 Aadat Aagab Aak1 Aamdc Aamp Aanat Aar2 Aard Aars1 Aars2
Aarsd1 Aasdh Aasdhppt Aatf Aatk Abat Abca1 Abca12 Abca14 Abca15 Abca16 Abca17 Abca2 Abca3 Abca4 Abca5 Abca7 Abca8b Abca9 Abcb10 Abcb1a Abcb1b Abcb4 Abcb5 Abcb6
Abcb7 Abcb8 Abcb9 Abcc1 Abcc10 Abcc4 Abcc5 Abcc6 Abcc8 Abcd1 Abcd2 Abcd3 Abcd4 Abce1 Abcf1 Abcf2 Abcf3 Abcg1 Abcg2 Abcg4 Abcg5 Abhd10 Abhd11 Abhd12 Abhd13
Abhd14a Abhd14b Abhd15 Abhd17a Abhd17b Abhd17c Abhd18 Abhd2 Abhd3 Abhd4 Abhd5 Abhd8 Abi1 Abi2 Abi3 Abi3bp Abitram Abl1 Abl2 Ablim1 Ablim2 Abo Abr Abraxas2 Abt1
Abtb1 Abtb3 Acaa1a Acaa1b Acaa2 Acaca Acacb Acad10 Acad11 Acad12 Acad8 Acad9 Acadm Acads Acadsb Acadvl Acan Acap2 Acap3 Acat2 Acbd3 Acbd4 Acbd5 Acbd6 Acbd7
Accs Accsl Acd Acer1 Acer2 Acer3 Ache Acin1 Ackr3 Ackr4 Acly Acmsd Acnat1 Aco1 Aco2 Acod1 Acot1 Acot11 Acot13 Acot2 Acot4 Acot7 Acot8 Acot9 Acox1
Acox2 Acox3 Acoxl Acp1 Acp2 Acp3 Acp5 Acp6 Acp7 Acrbp Acsbg1 Acsf2 Acsf3 Acsl1 Acsl3 Acsl4 Acsl6 Acsm1 Acsm2 Acsm3 Acsm4 Acss1 Acss2 Acss3 Acta2
Actb Actc1 Actg1 Actl6a Actl6b Actn1 Actn2 Actn3 Actn4 Actr10 Actr1a Actr1b Actr2 Actr3 Actr3b Actr6 Actrt3 Acvr1 Acvr1b Acvr2a Acvr2b Acy1 Acy3 Acyp1 Acyp2
Adam10 Adam11 Adam15 Adam17 Adam19 Adam1b Adam22 Adam23 Adam24 Adam26b Adam30 Adam32 Adam33 Adam5 Adam7 Adam9 Adamts1 Adamts10 Adamts13 Adamts14 Adamts17 Adamts2 Adamts20 Adamts3 Adamts5
Adamts6 Adamts7 Adamts9 Adamtsl1 Adamtsl2 Adamtsl3 Adamtsl4 Adamtsl5 Adap1 Adap2 Adar Adarb1 Adarb2 Adat1 Adat2 Adat3 Adck1 Adck2 Adck5 Adcy5 Adcy8 Adcy9 Adcyap1r1 Add1 Add3
Adgb Adgra1 Adgra2 Adgra3 Adgrb1 Adgrb2 Adgrb3 Adgre1 Adgre5 Adgrf3 Adgrg1 Adgrg2 Adgrg3 Adgrg5 Adgrl1 Adgrl2 Adgrl3 Adgrl4 Adgrv1 Adh5 Adh7 Adhfe1 Adi1 Adipor1 Adipor2
Adk Adm Adnp Adnp2 Ado Adora2b Adpgk Adprh Adprhl1 Adprm Adprs Adra1a Adra1b Adra2b Adrb1 Adrb3 Adrm1 Adsl Adss2 Aebp1 Aebp2 Aen Afap1 Afap1l1 Afap1l2
Afdn Aff1 Aff4 Afg1l Afg2a Afg3l1 Afg3l2 Afmid Afp Aftph Aga Agap1 Agap2 Agap3 Agbl3 Agbl4 Agbl5 Agfg1 Agfg2 Aggf1 Agk Agl Ago1 Ago2 Ago3
Ago4 Agpat1 Agpat2 Agpat3 Agpat4 Agpat5 Agps Agrn Agrp Agtpbp1 Agtr1b Agtrap Agxt Ahctf1 Ahcy Ahcyl1 Ahcyl2 Ahdc1 Ahi1 Ahnak Ahsa1 Ahsa2 AI182371 AI987944 Aif1
Aifm1 Aifm2 Aig1 Aim2 Aimp1 Aimp2 Aip Aipl1 Aire Airim Ajm1 Ajuba Ak1 AK157302 Ak3 Ak4 Ak5 Ak6 Ak7 Ak8 Ak9 Akain1 Akap10 Akap11 Akap12
Akap13 Akap17b Akap3 Akap5 Akap7 Akap8 Akap9 Akip1 Akirin1 Akirin2 Akna Akr1a1 Akr1b1 Akr1b10 Akr1b8 Akr1c13 Akr1c14 Akr1e1 Akr7a5 Akt1 Akt1s1 Akt2 Aktip Alad Alas1
Alb Albfm1 Alcam Aldh16a1 Aldh18a1 Aldh1a3 Aldh1b1 Aldh1l1 Aldh1l2 Aldh2 Aldh3a2 Aldh4a1 Aldh5a1 Aldh6a1 Aldh7a1 Aldh9a1 Aldoa Aldoart1 Alg1 Alg10 Alg11 Alg12 Alg13 Alg14 Alg2
Alg3 Alg5 Alg6 Alg8 Alg9 Alkbh1 Alkbh2 Alkbh3 Alkbh4 Alkbh5 Alkbh6 Alkbh7 Alkbh8 Alms1 Alox5ap Aloxe3 Alpk3 Alpl Alppl2 Als2 Alx1 Alx3 Alyref Alyref2 Amacr
Ambra1 Amd1 Amdhd2 Amer2 Amer3 Amhr2 Amigo1 Amigo2 Ammecr1l Amn Amn1 Amotl1 Amotl2 Ampd1 Ampd2 Ampd3 Amph Amt Amz1 Amz2 Anapc1 Anapc10 Anapc11 Anapc13 Anapc15
Anapc15-ps Anapc16 Anapc2 Anapc4 Anapc5 Anapc7 Ang Ang2 Angel1 Angel2 Angpt1 Angpt2 Angptl1 Angptl4 Angptl7 Ank Ank1 Ank2 Ank3 Ankdd1b Ankef1 Ankfy1 Ankhd1 Ankib1 Ankle1
Ankle2 Ankmy1 Ankra2 Ankrd10 Ankrd11 Ankrd12 Ankrd13a Ankrd13c Ankrd16 Ankrd17 Ankrd22 Ankrd24 Ankrd26 Ankrd27 Ankrd33 Ankrd33b Ankrd34a Ankrd34c Ankrd35 Ankrd37 Ankrd39 Ankrd40 Ankrd42 Ankrd44 Ankrd45
Ankrd46 Ankrd49 Ankrd50 Ankrd52 Ankrd54 Ankrd55 Ankrd6 Ankrd61 Anks1b Anks3 Ankzf1 Anln Ano1 Ano10 Ano2 Ano3 Ano5 Ano6 Ano7 Ano8 Ano9 Anp32a Anp32b Anp32e Anpep
Antkmt Antxr1 Anxa1 Anxa10 Anxa11 Anxa2 Anxa3 Anxa5 Anxa7 Aoc1l1 Aoc1l3 Aopep Aox3 Aox4 Ap1ar Ap1b1 Ap1g1 Ap1g2 Ap1m1 Ap1s1 Ap1s2 Ap2a1 Ap2a2 Ap2b1 Ap2m1
Ap2s1 Ap3b1 Ap3b2 Ap3d1 Ap3m1 Ap3m2 Ap3s1 Ap3s2 Ap4b1 Ap4e1 Ap4m1 Ap4s1 Ap5b1 Ap5m1 Ap5s1 Ap5z1 Apaf1 Apba2 Apba3 Apbb1 Apbb1ip Apbb2 Apbb3 Apc Apc2
Apeh Apela Apex1 Apex2 Aph1a Aph1b Aph1c Api5 Aplf Aplnr Aplp2 Apmap Apoa5 Apobec1 Apobec3 Apobec4 Apobr Apoc2 Apod Apoe Apoh Apol10b Apol7a Apol8 Apol9a
Apold1 Apom Apon Apoo App Appbp2 Appl1 Appl2 Aptx Aqp1 Aqp2 Aqp3 Aqp9 Aqr Araf Arap1 Arap2 Arap3 Arb2a Arc Arcn1 Areg Arel1 Arf1 Arf2
Arf3 Arf4 Arf5 Arf6 Arfgap1 Arfgap2 Arfgef1 Arfgef2 Arfgef3 Arfip1 Arfip2 Arfrp1 Arg2 Arglu1 Arhgap1 Arhgap10 Arhgap11a Arhgap12 Arhgap15 Arhgap18 Arhgap19 Arhgap20 Arhgap21 Arhgap22 Arhgap23
Arhgap24 Arhgap26 Arhgap27 Arhgap28 Arhgap29 Arhgap30 Arhgap32 Arhgap33 Arhgap35 Arhgap39 Arhgap4 Arhgap42 Arhgap45 Arhgap5 Arhgap6 Arhgap8 Arhgap9 Arhgdia Arhgdig Arhgef1 Arhgef10l Arhgef12 Arhgef15 Arhgef16 Arhgef17
Arhgef18 Arhgef19 Arhgef2 Arhgef25 Arhgef26 Arhgef28 Arhgef33 Arhgef39 Arhgef4 Arhgef40 Arhgef5 Arhgef7 Arhgef9 Arid1a Arid1b Arid2 Arid3a Arid3b Arid4a Arid4b Arid5b Arih1 Arih2 Ark2c Ark2n
Arl1 Arl10 Arl13b Arl14 Arl14ep Arl15 Arl16 Arl2 Arl3 Arl4a Arl4c Arl4d Arl5a Arl5b Arl5c Arl6 Arl6ip1 Arl6ip4 Arl6ip5 Arl6ip6 Arl8a Arl8b Armc1 Armc10 Armc3
Armc6 Armc7 Armc8 Armc9 Armcx1 Armcx2 Armcx3 Armcx4 Armcx5 Armcx6 Armh1 Armh3 Armh4 Arnt Arnt2 Arpc1a Arpc1b Arpc2 Arpc3 Arpc4 Arpc5 Arpc5l Arpin Arpp19 Arr3
Arrb1 Arrdc1 Arrdc2 Arrdc3 Arrdc4 Arsa Arsb Arsg Arsi Arsk Art1 Art3 Art5 Arv1 Arvcf Arx As3mt Asah1 Asah2 Asap1 Asap2 Asb1 Asb10 Asb12 Asb13
Asb15 Asb2 Asb3 Asb4 Asb5 Asb6 Asb7 Asb8 Ascc1 Ascc2 Ascc3 Ascl4 Asf1a Asf1b Asgr1 Ash1l Ash2l Asic1 Asic2 Asic3 Asic4 Asic5 Asl Asns Asnsd1
Aspa Asph Asphd1 Asphd2 Aspm Aspn Aspscr1 Asrgl1 Ass1 Aste1 Astl Astn1 Asxl1 Asxl2 Asxl3 Atad1 Atad2 Atad2b Atad3a Atad5 Atcay Ate1 Atf1 Atf2 Atf3
Atf4 Atf5 Atf6 Atf7 Atf7ip Atf7ip2 Atg10 Atg101 Atg12 Atg13 Atg14 Atg16l1 Atg16l2 Atg2a Atg2b Atg4a Atg4b Atg4c Atg4d Atg7 Atg9a Atic Atl1 Atl2 Atl3
Atm Atmin Atn1 Atoh1 Atoh7 Atoh8 Atosa Atosb Atox1 Atp10b Atp10d Atp11a Atp11b Atp11c Atp13a2 Atp13a3 Atp13a4 Atp13a5 Atp1a1 Atp1b1 Atp1b2 Atp1b3 Atp2a1 Atp2a2 Atp2b1
Atp2b2 Atp2b4 Atp2c1 Atp2c2 Atp4a Atp5f1a Atp5f1b Atp5f1c Atp5f1d Atp5f1e Atp5if1 Atp5mc1 Atp5mc2 Atp5mc3 Atp5me Atp5mf Atp5mg Atp5mj Atp5mk Atp5pb Atp5pd Atp5pf Atp5po Atp6ap1 Atp6ap1l
Atp6ap2 Atp6v0a1 Atp6v0a2 Atp6v0a4 Atp6v0b Atp6v0c Atp6v0d1 Atp6v0d2 Atp6v0e Atp6v0e2 Atp6v1a Atp6v1b2 Atp6v1c1 Atp6v1c2 Atp6v1d Atp6v1f Atp6v1g1 Atp6v1g2 Atp6v1h Atp7a Atp7b Atp8a1 Atp8a2 Atp8b2 Atp8b3
Atp8b5 Atp9a Atp9b Atpaf1 Atpaf2 Atpsckmt Atr Atraid Atrip Atrn Atrnl1 Atrx Atxn1 Atxn10 Atxn1l Atxn2 Atxn2l Atxn3 Atxn7 Atxn7l1 Atxn7l2 Atxn7l3 AU015836 AU040320 AU041133
Auh Aup1 Aurka Aurkaip1 Aurkb Auts2 Avl9 Avpi1 AW146154 AW551984 AW554918 Axdnd1 Axin1 Axin2 AY074887 Azi2 Azin1 Azin2 B230104I21Rik B230217C12Rik B230307C23Rik B2m B3galnt1 B3galnt2 B3galt5
B3galt6 B3gat1 B3gat2 B3gat3 B3gnt2 B3gnt5 B3gnt6 B3gnt7 B3gnt9 B430218F22Rik B4galnt1 B4galnt2 B4galnt3 B4galt1 B4galt2 B4galt3 B4galt5 B4galt6 B4galt7 B4gat1 B9d1 B9d2 Babam1 Babam2 Bace1
Bace2 Bach1 Bach2 Bad Bag1 Bag2 Bag4 Bag5 Bag6 Bahcc1 Bahd1 Baiap2 Baiap2l1 Baiap2l2 Baiap3 Bak1 Bambi Banf1 Banp Bap1 Bard1 Barhl1 Barx1 Barx2 Basp1
Bax Baz1a Baz1b Baz2a Baz2b BB014433 Bbc3 Bbip1 Bbof1 Bbs1 Bbs10 Bbs2 Bbs4 Bbs5 Bbs7 Bbs9 Bbx BC016579 BC024978 BC025920 BC029722 BC030500 BC034090 BC049762 BC051019
BC051142 BC147527 Bcam Bcan Bcap29 Bcap31 Bcar1 Bcar3 Bcas1 Bcas2 Bcas3 Bcat1 Bcat2 Bccip Bche Bckdha Bckdhb Bckdk Bcl10 Bcl11a Bcl11b Bcl2l1 Bcl2l10 Bcl2l11 Bcl2l12
Bcl2l13 Bcl2l14 Bcl2l15 Bcl2l2 Bcl3 Bcl6 Bcl7a Bcl7b Bcl7c Bcl9 Bcl9l Bclaf1 Bclaf3 Bco1 Bco2 Bcor Bcorl1 Bcr Bcs1l Bdh1 Bdh2 Bdkrb2 Bdnf Bdp1 Becn1
Begain Bend3 Bend4 Bend5 Best1 Bet1 Bet1l Bex6 Bfar Bfsp1 Bglap Bhlha15 Bhlhb9 Bhlhe22 Bhlhe40 Bhlhe41 Bhmt2 Bicd1 Bicd2 Bicdl1 Bicdl2 Bin1 Bin2 Bin3 Birc2
Birc3 Birc6 Bivm Blcap Blm Blmh Blnk Bloc1s1 Bloc1s2 Bloc1s3 Bloc1s4 Bloc1s5 Bltp1 Bltp3b Blvra Blzf1 Bmal1 Bmerb1 Bmf Bmi1 Bmp10 Bmp2 Bmp2k Bmp5 Bmp7
Bmp8a Bmp8b Bmpr1a Bmpr1b Bmpr2 Bms1 Bmyc Bnc2 Bnip1 Bnip2 Bnip3 Bnip3l Bnipl Boc Bod1 Bod1l Bok Bola1 Bola2 Bola3 Boll Bop1 Bora Borcs5 Borcs6
Borcs8 Bpgm Bphl Bpi Bpifa1 Bpifa5 Bpifb1 Bpifb4 Bpifb5 Bpifc Bpnt1 Bptf Braf Brap Brat1 Brca1 Brca2 Brd1 Brd10 Brd2 Brd3 Brd4 Brd7 Brd8 Brd8dc
Brd9 Brdt Brf1 Brf2 Bri3bp Bricd5 Brinp2 Brinp3 Brip1 Brix1 Brk1 Brme1 Brms1 Brms1l Brox Brpf1 Brsk1 Brsk2 Brwd1 Brwd3 Bscl2 Bsdc1 Bsg Bsn Bsnd
Bspry Bst1 Bst2 Btaf1 Btbd1 Btbd10 Btbd16 Btbd17 Btbd18 Btbd2 Btbd3 Btbd6 Btbd7 Btbd8 Btbd9 Btc Btd Btf3 Btf3l4 Btg1 Btg2 Btg3 Btla Btn1a1 Btn2a2
Btnl1 Btnl10 Btrc Bub1 Bub1b Bub3 Bud13 Bud23 Bud31 Bysl Bzw1 Bzw2 C130032M10Rik C130050O18Rik C1d C1galt1 C1galt1c1 C1ql1 C1ql4 C1qtnf1 C1qtnf12 C1qtnf3 C1qtnf6 C1ra C1rb
C1rl C1s1 C2 C2cd2 C2cd2l C2cd3 C2cd4a C2cd4b C2cd4c C2cd5 C3 C4bp C730034F03Rik C8a C8b C8g Ca11 Ca12 Ca13 Ca14 Ca2 Ca3 Ca4 Ca5a Ca5b
Ca7 Ca9 Caap1 Cab39 Cab39l Cabcoco1 Cabin1 Cables1 Cables2 Cabp1 Cabp2 Cabp4 Cabp5 Cabp7 Cabs1 Cabyr Cacfd1 Cachd1 Cacna1a Cacna1b Cacna1c Cacna1d Cacna1e Cacna1f Cacna1g
Cacna1h Cacna1s Cacna2d1 Cacna2d2 Cacna2d4 Cacnb1 Cacnb2 Cacnb3 Cacng2 Cacng3 Cactin Cacul1 Cacybp Cad Cadm1 Cadm3 Cadm4 Cadps Cadps2 Cage1 Calb1 Calca Calcb Calcoco1 Calcr
Cald1 Calm1 Calm2 Calm3 Calml3 Calml4 Calr Calr3 Calr4 Calu Caly Camk1 Camk1d Camk1g Camk2a Camk2b Camk2d Camk2g Camk2n1 Camk4 Camkk2 Camkmt Caml Camsap1 Camsap2
Camta1 Camta2 Cand1 Cand2 Cant1 Canx Cap1 Cap2 Capn1 Capn10 Capn15 Capn2 Capn5 Capn6 Capn7 Capns1 Capns2 Caprin1 Caprin2 Caps2 Capza1 Capza2 Capzb Card10 Card11
Card14 Card19 Carf Carinh Carm1 Carmil1 Carmil3 Carnmt1 Carns1 Cars1 Cars2 Casc3 Casd1 Cask Caskin2 Casp14 Casp2 Casp3 Casp8 Casp8ap2 Casp9 Casq1 Casr Cass4 Cast
Castor1 Castor2 Casz1 Cat Catip Catsper1 Catsper2 Catsper4 Catsperb Catspere2 Catsperg1 Catsperg2 Catsperh Catsperz Cav2 Cavin2 Cavin3 Cavin4 Cbarp Cbfa2t2 Cbfa2t3 Cbfb Cbl Cblb Cblc
Cblif Cbll1 Cbln1 Cbln2 Cbln3 Cbln4 Cbr3 Cbr4 Cbs Cbx1 Cbx2 Cbx4 Cbx5 Cbx6 Cbx7 Cbx8 Cby1 Cby3 Cc2d1a Cc2d1b Cc2d2a Ccar1 Ccar2 Ccdc106 Ccdc107
Ccdc112 Ccdc116 Ccdc117 Ccdc12 Ccdc120 Ccdc122 Ccdc124 Ccdc125 Ccdc126 Ccdc127 Ccdc13 Ccdc136 Ccdc137 Ccdc141 Ccdc146 Ccdc148 Ccdc15 Ccdc150 Ccdc154 Ccdc157 Ccdc159 Ccdc160 Ccdc162 Ccdc163 Ccdc167
Ccdc17 Ccdc170 Ccdc171 Ccdc174 Ccdc179 Ccdc18 Ccdc180 Ccdc181 Ccdc183 Ccdc184 Ccdc186 Ccdc187 Ccdc190 Ccdc191 Ccdc192 Ccdc196 Ccdc22 Ccdc24 Ccdc25 Ccdc28a Ccdc28b Ccdc30 Ccdc32 Ccdc33 Ccdc34
Ccdc38 Ccdc40 Ccdc42 Ccdc43 Ccdc47 Ccdc50 Ccdc51 Ccdc57 Ccdc59 Ccdc6 Ccdc60 Ccdc61 Ccdc62 Ccdc63 Ccdc66 Ccdc68 Ccdc70 Ccdc71 Ccdc71l Ccdc73 Ccdc74a Ccdc77 Ccdc8 Ccdc83 Ccdc85a
Ccdc85b Ccdc85c Ccdc86 Ccdc87 Ccdc88a Ccdc88c Ccdc89 Ccdc9 Ccdc90b Ccdc91 Ccdc92 Ccdc92b Ccdc93 Ccdc97 Ccdc9b Ccer1 Ccer2 Cchcr1 Ccin Cck Cckbr Ccl2 Ccl20 Ccl22 Ccl25
Ccl27a Ccl3 Ccl4 Ccl8 Ccl9 Ccm2 Ccn1 Ccn2 Ccn4 Ccn6 Ccna1 Ccna2 Ccnb1 Ccnb2 Ccnc Ccnd1 Ccnd3 Ccndbp1 Ccne1 Ccne2 Ccnf Ccng1 Ccng2 Ccnh Ccni
Ccnj Ccnjl Ccnk Ccnl1 Ccnl2 Ccno Ccnq Ccnt1 Ccnt2 Ccny Ccnyl1 Ccp110 Ccpg1 Ccr10 Ccr1l1 Ccr2 Ccr5 Ccs Ccsap Ccser1 Ccser2 Cct2 Cct3 Cct4 Cct5
Cct6b Cct7 Cct8 Ccz1 Cd109 Cd14 Cd151 Cd160 Cd164 Cd164l2 Cd180 Cd1d1 Cd200r3 Cd207 Cd209a Cd209c Cd22 Cd247 Cd248 Cd24a Cd274 Cd276 Cd2ap Cd2bp2 Cd300c
Cd300lb Cd300ld3 Cd320 Cd37 Cd38 Cd4 Cd40 Cd46 Cd47 Cd5 Cd55 Cd59a Cd59b Cd63 Cd68 Cd7 Cd72 Cd80 Cd81 Cd82 Cd8a Cd8b1 Cd9 Cd96 Cdadc1
Cdan1 Cdc123 Cdc14a Cdc14b Cdc16 Cdc20 Cdc23 Cdc25a Cdc25b Cdc25c Cdc26 Cdc27 Cdc34 Cdc37 Cdc37l1 Cdc40 Cdc42 Cdc42bpa Cdc42bpb Cdc42bpg Cdc42ep2 Cdc42ep3 Cdc42ep4 Cdc42ep5 Cdc42se1
Cdc42se2 Cdc50a Cdc5l Cdc6 Cdc7 Cdc73 Cdca2 Cdca3 Cdca4 Cdca5 Cdca7 Cdca8 Cdcp2 Cdh1 Cdh10 Cdh11 Cdh12 Cdh13 Cdh18 Cdh19 Cdh2 Cdh22 Cdh23 Cdh24 Cdh3
Cdh4 Cdh7 Cdhr1 Cdhr18 Cdhr3 Cdhr4 Cdin1 Cdip1 Cdipt Cdiptos Cdk1 Cdk10 Cdk11b Cdk12 Cdk13 Cdk14 Cdk15 Cdk16 Cdk17 Cdk18 Cdk19 Cdk2 Cdk20 Cdk2ap1 Cdk2ap2
Cdk4 Cdk5 Cdk5r1 Cdk5r2 Cdk5rap1 Cdk5rap2 Cdk5rap3 Cdk6 Cdk7 Cdk8 Cdk9 Cdkl2 Cdkl3 Cdkl5 Cdkn1a Cdkn1b Cdkn1c Cdkn2a Cdkn2aip Cdkn2b Cdkn2c Cdkn2d Cdkn3 Cdnf Cdon
Cdpf1 Cdr2 Cdr2l Cds1 Cds2 Cdt1 Cdv3 Cdx1 Cdyl Ceacam14 Ceacam18 Ceacam3 Cebpa Cebpd Cebpg Cebpz Cebpzos Cecr2 Cela2a Celf1 Celf2 Celf3 Celf5 Celf6 Celsr2
Cemip Cenpa Cenpb Cenpc1 Cenpe Cenpf Cenph Cenpi Cenpk Cenpl Cenpm Cenpn Cenpo Cenpp Cenpq Cenps Cenpt Cenpu Cenpv Cenpw Cenpx Cep104 Cep112 Cep120 Cep126
Cep128 Cep131 Cep135 Cep152 Cep162 Cep164 Cep170 Cep170b Cep19 Cep192 Cep20 Cep250 Cep290 Cep295 Cep350 Cep41 Cep44 Cep57 Cep57l1 Cep63 Cep70 Cep72 Cep76 Cep78 Cep83
Cep85 Cep85l Cep89 Cep95 Cep97 Cept1 Cercam Cerkl Cers1 Cers2 Cers3 Cers4 Cers5 Cers6 Cert1 Ces1f Ces1g Ces2g Cetn1 Cetn2 Cetn3 Cfap119 Cfap126 Cfap157 Cfap184
Cfap20 Cfap206 Cfap20dc Cfap210 Cfap221 Cfap251 Cfap263 Cfap298 Cfap300 Cfap36 Cfap410 Cfap44 Cfap45 Cfap46 Cfap47 Cfap52 Cfap53 Cfap54 Cfap57 Cfap58 Cfap61 Cfap65 Cfap69 Cfap70 Cfap74
Cfap77 Cfap91 Cfap97 Cfap97d1 Cfdp1 Cfh Cfl1 Cfl2 Cflar Cfp Cgas Cggbp1 Cgn Cgnl1 Cgrrf1 Ch25h Chac2 Chaf1a Chaf1b Chat Chchd1 Chchd2 Chchd3 Chchd4 Chchd5
Chchd6 Chchd7 Chd1 Chd1l Chd2 Chd4 Chd6 Chd7 Chd8 Chd9 Chek1 Chek2 Cherp Chfr Chgb Chic1 Chic2 Chid1 Chil3 Chil6 Chka Chkb Chm Chmp1a Chmp1b2
Chmp2a Chmp2b Chmp3 Chmp4b Chmp4c Chmp5 Chmp6 Chmp7 Chn1 Chn2 Chordc1 Chp1 Chp2 Chpf Chpf2 Chpt1 Chrac1 Chrd Chrdl2 Chrm5 Chrna1 Chrna10 Chrna4 Chrna7 Chrnb1
Chrnb3 Chrnb4 Chst10 Chst11 Chst12 Chst14 Chst15 Chst2 Chst3 Chst4 Chst5 Chst9 Chsy1 Chsy3 Chtf18 Chtf8 Chtop Chuk Churc1 Ciao1 Ciao2a Ciao2b Ciao3 Ciapin1 Cib2
Cib4 Cibar1 Cibar2 Cic Cideb Ciita Cilk1 Cimap1a Cimap2 Cimap3 Cimip2a Cimip5 Cinp Cip2a Cipc Cirbp Ciroz Cirsr Cisd1 Cisd2 Cish Cit Cited1 Cited2 Cited4
Ciz1 CK137956 Ckap2 Ckap4 Ckap5 Cklf Ckmt1 Cks1b Cks1brt Cks2 Clasp1 Clasrp Clba1 Clca1 Clcc1 Clcn1 Clcn2 Clcn3 Clcn4 Clcn5 Clcn7 Cldn1 Cldn11 Cldn12 Cldn17
Cldn18 Cldn19 Cldn2 Cldn20 Cldn22 Cldn23 Cldn3 Cldn34c1 Cldn4 Cldn6 Cldn8 Cldnd1 Cldnd2 Clec10a Clec12a Clec16a Clec1a Clec1b Clec2d Clec2h Clec2m Clec4a2 Clec4a4 Clec4g Clhc1
Clic1 Clic4 Clic6 Clint1 Clip1 Clip2 Clip3 Clk1 Clk2 Clk3 Clk4 Clmn Clmp Cln3 Cln5 Cln8 Clns1a Clock Clp1 Clpb Clpp Clptm1 Clptm1l Clpx Clrn3
Clspn Clstn3 Clta Cltb Cltc Cltrn Clu Cluh Clybl Cmas Cmbl Cmc1 Cmc2 Cmc4 Cmip Cmklr1 Cmss1 Cmtm5 Cmtm7 Cmtm8 Cmtr1 Cmtr2 Cmya5 CN725425 Cnbd2
Cnbp Cndp1 Cndp2 Cnep1r1 Cnga1 Cnga3 Cnga4 Cngb1 Cngb3 Cnih1 Cnih3 Cnih4 Cnksr1 Cnksr2 Cnksr3 Cnn2 Cnn3 Cnnm1 Cnnm2 Cnnm3 Cnnm4 Cnot1 Cnot10 Cnot11 Cnot12
Cnot2 Cnot3 Cnot4 Cnot6 Cnot6l Cnot7 Cnot8 Cnot9 Cnppd1 Cnpy1 Cnpy2 Cnpy3 Cnpy4 Cnr1 Cnrip1 Cnst Cntd1 Cntf Cntln Cntn1 Cntn2 Cntn4 Cntn5 Cntn6 Cntnap2
Cntnap3 Cntnap5a Cntnap5b Cntnap5c Cntrl Cntrob Coa3 Coa5 Coa6 Coa7 Coa8 Coasy Cobl Cobll1 Cog1 Cog2 Cog3 Cog4 Cog5 Cog6 Cog7 Cog8 Col11a1 Col11a2 Col13a1
Col15a1 Col17a1 Col18a1 Col19a1 Col1a1 Col1a2 Col23a1 Col24a1 Col26a1 Col27a1 Col2a1 Col4a1 Col4a2 Col4a3 Col4a5 Col5a1 Col5a3 Col6a2 Col6a4 Col6a6 Col7a1 Col8a1 Col9a1 Col9a2 Col9a3
Colec12 Colgalt1 Colq Commd1 Commd10 Commd1b Commd2 Commd3 Commd4 Commd5 Commd6 Commd7 Commd8 Comtd1 Cop1 Copa Copb1 Copb2 Cope Copg1 Coprs Cops2 Cops3 Cops4 Cops5
Cops6 Cops7a Cops7b Cops8 Cops9 Copz1 Coq10a Coq10b Coq2 Coq3 Coq4 Coq5 Coq6 Coq7 Coq8a Coq8b Coq9 Coro1a Coro1c Coro2a Coro2b Coro6 Coro7 Cotl1 Cox10
Cox11 Cox14 Cox16 Cox17 Cox18 Cox19 Cox20 Cox4i1 Cox5a Cox5b Cox5b-ps Cox6a1 Cox6b1 Cox6b2 Cox6c Cox7a1 Cox7a2 Cox7a2l Cox7b Cox7c Cox8a Coxfa4 Coxfa4l2 Cp Cpa1
Cpa2 Cpa6 Cpap Cpd Cpe Cpeb1 Cpeb2 Cpeb3 Cpeb4 Cped1 Cplane1 Cplane2 Cplx3 Cplx4 Cpm Cpne1 Cpne2 Cpne3 Cpne4 Cpne5 Cpne8 Cpne9 Cpox Cpsf1 Cpsf2
Cpsf3 Cpsf4 Cpsf4l Cpsf6 Cpsf7 Cpt1a Cpt1c Cpt2 Cpxm1 Cpxm2 Cpz Cr1l Cr2 Cracd Cracr2a Cracr2b Cradd Cramp1 Crat Crb1 Crb2 Crb3 Crbn Crcp Crct1
Creb1 Creb3 Creb3l2 Creb3l4 Creb5 Crebl2 Crebrf Crebzf Creld1 Creld2 Crem Crhr1 Crhr2 Crim1 Crip2 Cript Cripto Crisp2 Crisp4 Crispld2 Crk Crkl Crlf2 Crlf3 Crls1
Crmp1 Crnkl1 Crnn Crocc Crot Crppa Crtac1 Crtam Crtap Crtc1 Crtc2 Crtc3 Crx Crxos Cry1 Cry2 Cryaa Cryab Cryba1 Crybg1 Crybg2 Crygd Crygf Crygn Crym
Cryz Cryzl1 Cryzl2 Cs Csad Csdc2 Csde1 Cse1l Csf1r Csf3 Csgalnact1 Csgalnact2 Csk Csmd3 Csn1s1 Csn2 Csn3 Csnk1a1 Csnk1d Csnk1e Csnk1g1 Csnk1g2 Csnk1g3 Csnk2a1 Csnk2a2
Csnk2b Cspg4b Cspg5 Cspp1 Csrnp3 Csrp1 Csrp2 Cst3 Cst5 Cstad Cstb Cstdc1 Cstdc2 Cstdc5 Cstf1 Cstf2 Cstf2t Cstf3 Ctbp1 Ctbp2 Ctbs Ctc1 Ctcf Ctdnep1 Ctdp1
Ctdsp1 Ctdsp2 Ctdspl Ctdspl2 Ctf1 Ctf2 Cth Cthrc1 Ctif Ctnna1 Ctnna2 Ctnna3 Ctnnal1 Ctnnb1 Ctnnbl1 Ctnnd1 Ctps1 Ctps2 Ctr9 Cts8 Ctsa Ctsb Ctsc Ctsd Ctsf
Ctsh Ctsk Ctsl Ctso Ctsq Ctsw Ctsz Cttn Cttnbp2 Cttnbp2nl Ctu1 Ctu2 Cubn Cuedc1 Cuedc2 Cul1 Cul2 Cul3 Cul4a Cul4b Cul5 Cul7 Cul9 Cuta Cutal
Cutc Cux1 Cux2 Cwc15 Cwc22 Cwc25 Cwc27 Cwf19l1 Cwf19l2 Cwh43 Cx3cl1 Cxadr Cxcl1 Cxcl10 Cxcl11 Cxcl13 Cxcl14 Cxcl15 Cxcl16 Cxcl17 Cxcl5 Cxcr4 Cxxc1 Cxxc4 Cxxc5
Cyb561 Cyb561a3 Cyb561d1 Cyb561d2 Cyb5a Cyb5b Cyb5d1 Cyb5d2 Cyb5r1 Cyb5r2 Cyb5r3 Cyb5r4 Cyb5rl Cyba Cybb Cybc1 Cybrd1 Cyc1 Cycs Cyct Cyfip1 Cyfip2 Cyhr1 Cyld Cyp17a1
Cyp1b1 Cyp20a1 Cyp24a1 Cyp27a1 Cyp2b23 Cyp2c23 Cyp2d12 Cyp2d22 Cyp2e1 Cyp2j12 Cyp2j13 Cyp2j9 Cyp2t4 Cyp2w1 Cyp39a1 Cyp46a1 Cyp4a10 Cyp4b1 Cyp4f13 Cyp4f15 Cyp4f16 Cyp4f17 Cyp4f39 Cyp4f40 Cyp4x1
Cyp51 Cyp7b1 Cyren Cyrib Cys1 Cysltr1 Cysrt1 Cystm1 Cyth1 Cyth2 Cyth3 Cyth4 Cyyr1 Czib D130052B06Rik D16Ertd472e D17H6S53E D1Pas1 D430041D05Rik D5Ertd579e D630039A03Rik D630045J12Rik D7Ertd443e D8Ertd738e D930020B18Rik
D930048N14Rik Daam1 Dab1 Dab2 Dab2ip Dach1 Dact3 Dad1 Dag1 Dagla Daglb Dalrd3 Dao Dap Dap3 Dapk1 Dapk3 Dapl1 Dapp1 Dars1 Dars2 Daw1 Daxx Dazap1 Dazap2
Dbf4 Dbi Dbil5 Dbn1 Dbndd1 Dbndd2 Dbnl Dbp Dbpht2 Dbr1 Dbt Dcaf1 Dcaf10 Dcaf11 Dcaf12 Dcaf12l1 Dcaf12l2 Dcaf13 Dcaf15 Dcaf17 Dcaf4 Dcaf5 Dcaf6 Dcaf7 Dcaf8
Dcakd Dcbld1 Dcbld2 Dcc Dcdc2a Dcdc2c Dchs1 Dck Dclk1 Dclk2 Dclre1b Dclre1c Dcn Dcp1a Dcp1b Dcp2 Dcph1 Dcst1 Dcstamp Dct Dctd Dctn1 Dctn2 Dctn3 Dctn5
Dctn6 Dctpp1 Dcun1d1 Dcun1d3 Dcun1d4 Dcun1d5 Dcxr Dda1 Ddb1 Ddb2 Ddc Ddhd1 Ddhd2 Ddi2 Ddias Ddit3 Ddit4 Ddit4l Ddost Ddr1 Ddrgk1 Ddt Ddx1 Ddx10 Ddx11
Ddx17 Ddx18 Ddx19a Ddx19b Ddx20 Ddx21 Ddx23 Ddx24 Ddx25 Ddx27 Ddx28 Ddx31 Ddx39a Ddx39b Ddx3x Ddx4 Ddx41 Ddx42 Ddx46 Ddx47 Ddx49 Ddx50 Ddx51 Ddx52 Ddx54
Ddx55 Ddx56 Ddx59 Ddx6 Ddx60 Deaf1 Decr1 Decr2 Dedd Dedd2 Def8 Defb1 Defb10 Defb11 Defb15 Defb20 Defb3 Defb30 Defb33 Defb37 Defb38 Defb39 Defb40 Defb45 Defb52
Degs1 Dek Dele1 Dennd10 Dennd11 Dennd1a Dennd1b Dennd1c Dennd2a Dennd2b Dennd2c Dennd2d Dennd4a Dennd4b Dennd4c Dennd5a Dennd5b Dennd6a Dennd6b Denr Depdc1b Depdc5 Depdc7 Deptor Derl1
Derpc Des Desi1 Desi2 Det1 Deup1 Dexi Dffa Dffb Dgat1 Dgat2 Dgcr8 Dgka Dgkd Dgke Dgki Dgkq Dgkz Dglucy Dguok Dhcr24 Dhcr7 Dhdds Dhdh Dhfr
Dhodh Dhps Dhrs1 Dhrs11 Dhrs13 Dhrs2 Dhrs3 Dhrs4 Dhrs7 Dhrs7b Dhtkd1 Dhx15 Dhx16 Dhx29 Dhx30 Dhx32 Dhx34 Dhx35 Dhx36 Dhx37 Dhx38 Dhx40 Dhx58 Dhx8 Dhx9
Diablo Diaph1 Diaph2 Diaph3 Dicer1 Dido1 Dimt1 Dio2 Dip2a Dip2b Dipk1a Dipk1b Dipk1c Dipk2a Diras2 Dis3 Dis3l Dis3l2 Disp1 Disp2 Dixdc1 Dkc1 Dkk1 Dkk3 Dkk4
Dkkl1 Dlat Dlc1 Dld Dlec1 Dleu7 Dlg1 Dlg2 Dlg3 Dlg4 Dlg5 Dlgap1 Dlgap2 Dlgap3 Dlgap4 Dlgap5 Dlk1 Dll1 Dll3 Dll4 Dlst Dlx1 Dlx5 Dlx6 Dmac1
Dmac2 Dmap1 Dmc1 Dmd Dmgdh Dmpk Dmrt2 Dmrt3 Dmrta1 Dmrta2 Dmrtb1 Dmrtc2 Dmtf1 Dmtn Dmwd Dmxl1 Dmxl2 Dna2 Dnaaf1 Dnaaf10 Dnaaf11 Dnaaf19 Dnaaf2 Dnaaf3 Dnaaf4
Dnaaf5 Dnaaf6 Dnah10 Dnah11 Dnah14 Dnah17 Dnah2 Dnah3 Dnah6 Dnah7a Dnah7b Dnah7c Dnah9 Dnai1 Dnai2 Dnai3 Dnai4 Dnai7 Dnaja1 Dnaja2 Dnaja3 Dnaja4 Dnajb1 Dnajb11 Dnajb12
Dnajb14 Dnajb2 Dnajb4 Dnajb5 Dnajb6 Dnajb9 Dnajc1 Dnajc10 Dnajc11 Dnajc12 Dnajc13 Dnajc14 Dnajc15 Dnajc16 Dnajc17 Dnajc18 Dnajc19 Dnajc2 Dnajc21 Dnajc22 Dnajc24 Dnajc25 Dnajc27 Dnajc28 Dnajc3
Dnajc4 Dnajc5 Dnajc5b Dnajc6 Dnajc7 Dnajc8 Dnajc9 Dnal4 Dnali1 Dnase1l1 Dnase2a Dnase2b Dnd1 Dner Dnhd1 Dnlz Dnm1 Dnm2 Dnm3 Dnmt1 Dnmt3a Dnmt3b Dnmt3l Dnpep Dnph1
Dntt Dnttip1 Dnttip2 Doc2a Dock10 Dock11 Dock2 Dock3 Dock4 Dock5 Dock6 Dock7 Dock9 Dohh Dok2 Dok4 Dok6 Dok7 Dolk Dolpp1 Donson Dop1a Dop1b Dot1l Dpagt1
Dpcd Dpep3 Dpf1 Dpf2 Dpf3 Dph1 Dph2 Dph3 Dph5 Dph6 Dpm1 Dpm2 Dpm3 Dpp3 Dpp4 Dpp6 Dpp7 Dpp8 Dpp9 Dppa2 Dppa3 Dppa4 Dppa5a Dpt Dpy19l1
Dpy19l3 Dpy19l4 Dpy30 Dpyd Dpysl2 Dpysl3 Dpysl4 Dpysl5 Dr1 Dram1 Dram2 Drap1 Draxin Drc1 Drc10 Drc11 Drc11l Drc12 Drc2 Drc3 Drc4 Drc8 Drd4 Drg1 Drg2
Drgx Drosha Drp2 Dsc1 Dsc2 Dsc3 Dscc1 Dse Dsel Dsg2 Dsg3 Dsn1 Dsp Dspp Dst Dstn Dstyk Dtd1 Dtd2 Dtl Dtnb Dtnbp1 Dtwd1 Dtwd2 Dtx1
Dtx2 Dtx3 Dtx3l Dtx4 Dtymk Duoxa1 Dus1l Dus2 Dus3l Dus4l Dusp1 Dusp10 Dusp11 Dusp12 Dusp13 Dusp14 Dusp15 Dusp16 Dusp18 Dusp19 Dusp2 Dusp22 Dusp23 Dusp26 Dusp28
Dusp3 Dusp4 Dusp5 Dusp6 Dusp7 Dusp8 Dusp9 Dut Dux Dvl1 Dvl2 Dvl3 Dxo Dydc2 Dym Dynap Dync1h1 Dync1i2 Dync1li1 Dync1li2 Dync2h1 Dync2i1 Dync2li1 Dynll1 Dynlrb1
Dynlrb2 Dynlt1 Dynlt2b Dynlt3 Dynlt5 Dyrk1b Dyrk2 Dyrk3 Dyrk4 Dysf Dzank1 Dzip1 Dzip1l Dzip3 E030025P04Rik E030030I06Rik E130114P18Rik E230025N22Rik E2f1 E2f2 E2f3 E2f4 E2f5 E2f6 E2f7
